# Experimental Colitis

Organism: Rattus norvegicus
Source: Rat Genome Database disease ontology annotations
Evidence codes: IDA direct assay; IEP expression pattern; IMP mutant phenotype; ISO sequence orthology

Colitis induced experimentally in laboratory animals by administration of various agents such as dextran sulfate sodium (DSS), 2,4,6-trinitrobenzene sulfonic acid (TNBS), or acetic acid. Experimental colitis can also be induced by a procedure like colon diversion or radiation treatment.

Genes annotated directly (71):
- Ace (angiotensin I converting enzyme): treatment, ISO PMID:17342403; ISO PMID:24239644
- Acer3 (alkaline ceramidase 3): ISO PMID:26938296 | severity, ISO PMID:26938296
- Adam17 (ADAM metallopeptidase domain 17): treatment, IEP PMID:11884025
- Ager (advanced glycosylation end product-specific receptor): treatment, IEP PMID:29572553
- Akt1 (AKT serine/threonine kinase 1): treatment, IEP PMID:29572553
- Atm (ATM serine/threonine kinase): exacerbates, ISO PMID:20179206
- Atp5f1a (ATP synthase F1 subunit alpha): treatment, IEP PMID:25689466
- Bcl2 (BCL2, apoptosis regulator): treatment, IEP PMID:29572553
- Birc3 (baculoviral IAP repeat-containing 3): exacerbates, ISO PMID:26037070
- Cd68 (Cd68 molecule): treatment, ISO PMID:25004394
- Chrna7 (cholinergic receptor nicotinic alpha 7 subunit): treatment, IMP PMID:29572553
- Csf1r (colony stimulating factor 1 receptor): ameliorates, ISO PMID:23451116
- Csf3 (colony stimulating factor 3): treatment, ISO PMID:16689657
- Ereg (epiregulin): ISO PMID:20498653
- Ezh2 (enhancer of zeste 2 polycomb repressive complex 2 subunit): treatment, ISO PMID:31160593
- Fas (Fas cell surface death receptor): treatment, IDA PMID:22368862
- Fgf10 (fibroblast growth factor 10): treatment, IDA PMID:11952999; ISO PMID:10381813; ISO PMID:19736360; 1 more
- Fgf7 (fibroblast growth factor 7): treatment, ISO PMID:10219846
- Foxp3 (forkhead box P3): ISO PMID:17229795; ISO PMID:27498708 | treatment, IDA PMID:28733028; ISO PMID:26925602
- Hamp (hepcidin antimicrobial peptide): IEP PMID:24764672
- Hmgb1 (high mobility group box 1): treatment, IEP PMID:29572553
- Hsf1 (heat shock transcription factor 1): IEP PMID:25608526
- Icam1 (intercellular adhesion molecule 1): treatment, IEP PMID:29572553; IMP PMID:10092309
- Ifng (interferon gamma): IEP PMID:15030379; ISO PMID:27498708
- Ifngr1 (interferon gamma receptor 1): ameliorates, ISO PMID:25918247
- Il10 (interleukin 10): ISO PMID:16982822 | treatment, IEP PMID:25727887; IEP PMID:29572553; ISO PMID:27815529
- Il1b (interleukin 1 beta): treatment, ISO PMID:31175857
- Il1rn (interleukin 1 receptor antagonist): treatment, ISO PMID:8978354
- Il2 (interleukin 2): IEP PMID:16630696
- Il23a (interleukin 23 subunit alpha): severity, ISO PMID:24028683
- Il25 (interleukin 25): treatment, ISO PMID:19118508
- Il33 (interleukin 33): severity, ISO PMID:25112700 | treatment, ISO PMID:28423665
- Il6 (interleukin 6): IEP PMID:16630696 | treatment, IDA PMID:16133010; ISO PMID:27096537
- Irf9 (interferon regulatory factor 9): ameliorates, ISO PMID:25918247
- Itga2 (integrin subunit alpha 2): treatment, ISO PMID:16534417
- Itga4 (integrin subunit alpha 4): IEP PMID:12183646
- Jak2 (Janus kinase 2): treatment, IEP PMID:29572553
- Kcnma1 (potassium calcium-activated channel subfamily M alpha 1): IEP PMID:23986198
- Kdr (kinase insert domain receptor): ISO PMID:19013462
- Kl (Klotho): ISO PMID:20004202
- Mapk1 (mitogen activated protein kinase 1): treatment, IEP PMID:27028006
- Mapk3 (mitogen activated protein kinase 3): treatment, IDA PMID:29037916
- Mif (macrophage migration inhibitory factor): severity, ISO PMID:15807847
- Mir146a (microRNA 146a): ISO PMID:24092752
- Mir155 (microRNA 155): ISO PMID:21880981; ISO PMID:30927737 | treatment, IMP PMID:30253332; ISO PMID:28246471; ISO PMID:28461115; 1 more
- Mir21 (microRNA 21): ameliorates, ISO PMID:23826144
- Mmp2 (matrix metallopeptidase 2): treatment, IEP PMID:23323009
- Mmp9 (matrix metallopeptidase 9): treatment, IEP PMID:23323009
- Mpo (myeloperoxidase): treatment, IEP PMID:29572553
- Msc (musculin): exacerbates, ISO PMID:33448336
- Myd88 (MYD88, innate immune signal transduction adaptor): exacerbates, ISO PMID:25362351
- Nfe2l2 (NFE2 like bZIP transcription factor 2): treatment, IEP PMID:22350949
- Nfkbia (NFKB inhibitor alpha): treatment, IDA PMID:21642017
- Nod2 (nucleotide-binding oligomerization domain containing 2): IEP PMID:22997830
- Npy (neuropeptide Y): treatment, IMP PMID:20533056
- Pdgfra (platelet derived growth factor receptor alpha): treatment, IEP PMID:24115822
- Pdgfrb (platelet derived growth factor receptor beta): treatment, IEP PMID:24115822
- Phex (phosphate regulating endopeptidase X-linked): ISO PMID:16890604
- Pik3cg (phosphatidylinositol-4,5-bisphosphate 3-kinase, catalytic subunit gamma): susceptibility, ISO PMID:20347874
- Ptger4 (prostaglandin E receptor 4): treatment, IMP PMID:12100473
- Rela (RELA proto-oncogene, NF-kB subunit): treatment, IEP PMID:29572553
- Rnasel (ribonuclease L): severity, ISO PMID:23567782
- Slc11a1 (solute carrier family 11 member 1): ISO PMID:19116231
- Slc6a14 (solute carrier family 6 member 14): IEP PMID:17065219
- Smad3 (SMAD family member 3): ISO PMID:30064196
- Smad4 (SMAD family member 4): susceptibility, ISO PMID:23090737
- Socs3 (suppressor of cytokine signaling 3): treatment, IEP PMID:29572553
- Tnf (tumor necrosis factor): treatment, IEP PMID:29572553; IMP PMID:21296062
- Tnfrsf1a (TNF receptor superfamily member 1A): treatment, IMP PMID:21296062
- Trpv1 (transient receptor potential cation channel, subfamily V, member 1): IEP PMID:28587873
- Vegfa (vascular endothelial growth factor A): ISO PMID:19013462

Shown not to apply (2):
- Msc : no association, ISO PMID:36848960
- Adrb3 (adrenoceptor beta 3): no association, IEP PMID:11803250

Identifier: DOID:9000099
Parent terms: is a colitis; is a Animal Disease Models
